Organism: Rattus norvegicus
Source: Rat Genome Database, Mammalian Phenotype annotations

Genes whose perturbation gives this phenotype (1):
- Lrrk2 (leucine-rich repeat kinase 2): PMID:23799078

Phenotype: decreased circulating chloride level
reduced chloride concentration in the blood
Identifier: MP:0003020
Synonyms: hypochloraemia; hypochloremia; reduced circulating chloride level
Parent terms: is a abnormal circulating chloride level
